Organism: Mus musculus (genes given as human orthologs)
Source: Harmonizome dataset MPO Gene-Phenotype Associations
Set type: phenotype
Association: gene-phenotype associations from phenotyping studies of knockout mice
Measurement: association by various assays depending on phenotype

Genes (63):
POFUT1, LRP6, AXIN1, VANGL2, MKS1, MEOX1, NDC1, PNN, KAT2A, NRARP, ROR2, UNCX, DMRT2, MDFI, ZEB1, ACVR2B, DVL2, GSC, PSEN1, KIF7, TBX6, HOXB8, RARG, TGFB2, EYA1,
DEAF1, CDX1, PDGFRA, DLL3, TBXT, FGFR1, TTC21B, TGFBR3, TRAF4, WNT5A, LFNG, PTK7, SEMA3A, MBTD1, DLK1, MYF6, FOXC2, PDS5B, WDR19, SIX1, TCF15, GNAI3, CYP26A1, SSBP3, PHC2,
TBX18, HES7, SMARCAD1, RPL38, BMP7, RIPPLY2, HOXA5, HOXB7, PCGF2, KMT2A, MESP2, PAX3, HOXB9

Set: rib fusion
Complete or partial merging of adjacent ribs. (Human Phenotype Ontology, HP_0000902)
Link: http://www.informatics.jax.org/searches/Phat.cgi?id=MP:0000154
